Drugs and their targets in the Therapeutic Target Database (DSigDB)
Organism: Homo sapiens
Each line gives the genes, then the name.

inhibitor of BCHE -> Shell SD-2580
inhibitor of BCHE -> 1-DODECANESULFONIC ACID
inhibitor of BCHE -> CHEMBL591468
inhibitor of BCHE -> Meptazinol
inhibitor of BCHE -> CHEMBL383307
inhibitor of BCHE -> CHEMBL481162
inhibitor of BCHE -> Ethyl dihydrogen phosphate
inhibitor of BCHE -> CHEMBL480755
inhibitor of BCHE -> (+/-)-debromoflustramine B
inhibitor of BCL2 -> CHEMBL214965
upregulator of BCL2; drug s of BCL2 -> edaravone
inhibitor of BCL2; drug s of BCL2 -> UNII-85J5ZP6YSL
inhibitor of BCL2 -> ABT-737
regulator of BCL2 -> gossypol
inhibitor of BCL2 -> CHEMBL443221
inhibitor of BCL2 -> CHEMBL214839
inhibitor of BCL2, BCL2L1 -> 4,5-dibenzylbenzene-1,2-diol
inhibitor of BCL2L1 -> 4-(4-Fluorophenyl)benzoic acid
multitarget of BCL2L1, BCL2L2, BCL2; inhibitor of BCL2L1, BCL2L2, BCL2; drug s of BCL2L1, BCL2L2, BCL2 -> Navitoclax
inhibitor of BDKRB1 -> AC1NSJPW
inhibitor of BDKRB1 -> des-Arg10-Kallidin
antagonist of BDKRB1 -> AC1NSJTT
inhibitor of BDKRB2 -> Npc 567
inhibitor of BDKRB2 -> CHEMBL411770
inhibitor of BDKRB2 -> Quinapril analogue
antagonist of BDKRB2; drug s of BDKRB2 -> Anatibant
inhibitor of BDKRB2 -> CHEMBL217148
inhibitor of BDKRB2 -> CHEMBL412344
inhibitor of BDKRB2 -> BRADYKININ
agonist of BDKRB2; drug s of BDKRB2 -> Lobradimil
inhibitor of BDKRB2 -> CHEMBL406588
inhibitor of BDKRB2 -> FR173657
antagonist of BDKRB2; drug s of BDKRB2 -> Icatibant
inhibitor of BDKRB2, BDKRB1 -> CHEMBL408846
inhibitor of BDKRB2, BDKRB1 -> CHEMBL216618
inhibitor of BDKRB2, BDKRB1 -> CHEMBL405182
inhibitor of BDKRB2, BDKRB1 -> CHEMBL412824
drug s of BET1 -> 1044870-39-4
activator of BLVRA, SLC23A2; drug s of BLVRA, SLC23A2 -> Ursodeoxy cholic acid
inhibitor of BMP1 -> UK 383367
